Organism: Homo sapiens
Source: Harmonizome dataset TISSUES Text-mining Tissue Protein Expression Evidence Scores
Set type: tissue
Association: protein-tissue associations from automated text-mining of biomedical literature
Measurement: association by text-mining

Genes (40):
RPS16, LSM4, BOLL, GANC, CHIA, MAT1A, H2AC7, H2AC14, H2AC12, H2AJ, MACROH2A2, H2AC17, H2AB2, H2AZ2, H2AB1, H2AC11, H2AC4, H2AC8, UGP2, MACROH2A1, GUSB, PCK2, DNASE1, PCK1, TCHH,
IDH1, LRP5, OLR1, GPI, MYB, IDH2, CXCL1, LOX, GLUL, HK1, ATP12A, ATP4A, RNASEH2A, GUCY2C, NPR1

Gene list: endocarp
The inner layer of the pericarp of a fruit (as an apple or orange) when it consists of two or more layers of different texture or consistency. (BRENDA Tissue and Enzyme Source Ontology, BTO_0000730)
